Organism: Homo sapiens
Source: DisGeNET, all sources
Class: Neoplastic Process

Score below 0.1, mostly text-mined (14):
TP53 KRAS LOC110806263 CCND1 CDKN2A CYLD EGFR MDM2 MYC PIK3CA TERT SIX2 SATB2 H3P10

Disease: Brenner Tumor
UMLS: C0006160
